Organism: Homo sapiens
Source: Rat Genome Database disease ontology annotations
Evidence codes: EXP inferred from experiment; IAGP association of genotype and phenotype; IDA direct assay; IEP expression pattern; IMP mutant phenotype; ISO sequence orthology

Genes annotated directly (27):
- BMP4 (bone morphogenetic protein 4): EXP from CTD PMID:20008919
- CCL4 (C-C motif chemokine ligand 4): IEP PMID:16936328
- CCR2 (C-C motif chemokine receptor 2): susceptibility, IAGP PMID:20153665
- CD68 (CD68 molecule): EXP from CTD PMID:19732956
- CXCL8 (C-X-C motif chemokine ligand 8): EXP from CTD PMID:19732956
- CYP1A1 (cytochrome P450 family 1 subfamily A member 1): susceptibility, IAGP PMID:15124938
- FBXL19 (F-box and leucine rich repeat protein 19): EXP from CTD PMID:20953189
- HLA-C (major histocompatibility complex, class I, C): EXP from CTD PMID:20953186
- IL12B (interleukin 12B): EXP from CTD PMID:20953186
- IL13 (interleukin 13): susceptibility, IAGP PMID:19554022; IAGP PMID:21349879
- IL17A (interleukin 17A): severity, ISO PMID:24567524 | treatment, IMP PMID:23361084
- IRAK1 (interleukin 1 receptor associated kinase 1): susceptibility, IAGP PMID:20500689
- LTA (lymphotoxin alpha): EXP from CTD PMID:12746914 | susceptibility, IAGP from OMIM | treatment, IEP PMID:22480318
- MEFV (MEFV innate immunity regulator, pyrin): EXP from CTD PMID:17408446
- MME (membrane metalloendopeptidase): IAGP from ClinVar PMID:25741868
- MMP1 (matrix metallopeptidase 1): IEP PMID:9972954
- MMP3 (matrix metallopeptidase 3): IEP PMID:11796404
- NOD2 (nucleotide binding oligomerization domain containing 2): IAGP from ClinVar PMID:11385576; IAGP from ClinVar PMID:11875755; IAGP from ClinVar PMID:25741868
- NOS2 (nitric oxide synthase 2): EXP from CTD PMID:20953189
- NR4A2 (nuclear receptor subfamily 4 group A member 2): EXP from CTD PMID:19732956
- PECAM1 (platelet and endothelial cell adhesion molecule 1): IDA PMID:22751595
- PTPN22 (protein tyrosine phosphatase non-receptor type 22): IAGP PMID:21410964
- RUNX2 (RUNX family transcription factor 2): EXP from CTD PMID:20008919
- STAT3 (signal transducer and activator of transcription 3): IAGP PMID:23127549
- STAT4 (signal transducer and activator of transcription 4): IAGP PMID:22328738
- TNF (tumor necrosis factor): EXP from CTD PMID:12746914; IAGP from ClinVar PMID:12759288 | susceptibility, IAGP PMID:9326391
- TRAF3IP2 (TRAF3 interacting protein 2): EXP from CTD PMID:20953186

Shown not to apply (2):
- PTPN22 : no association, IAGP PMID:15934099
- STAT3 : no association, IAGP PMID:23127549

Disease: psoriatic arthritis
An arthritis that is characterized by joint inflammation that usually occurs in combination with psoriasis.
Identifier: DOID:9008
Synonyms: arthritic psoriasis; arthritis psoriatica; arthropathic psoriasis; Psoriasis Arthropathica; psoriatic arthropathy
Parent terms: is a autoimmune disease of skin and connective tissue; is a spondyloarthropathy; is a primary immunodeficiency disease; is a arthritis; is a psoriasis
